Organism: Homo sapiens
Source: ChEA3 tissue library, liver
Content: genes co-expressed with the factor in samples of this tissue

Co-expressed genes (300):
ZNF429 ZNF471 ZNF571 ZNF708 MBD5 CTD-2554C21.2 ZSCAN30 OLA1P3 FGF13 HELB HTN3 CCDC144A ZC3H6 EPPIN AL023806.1 LINC02898 CCDC169 GADL1 INTU CAPS2 DYNAP MTRFR UNC80 TET2 ZNF519
ZNF667 FAM228B SLC14A2 POTEC RP5-1063M23.3 AC008072.1 SHPRH CCDC122 EFHC1 RP11-749H20.3 TEX9 HTN1 CCDC30 PHC3 STK33 TPTEP1 ZNF829 TMEM182 ZNF480 USP33 TTC34 RP11-9J18.1 CYB5R4 EPS15P1 CYP46A1
CCDC144BP CHD9 ZC3H11D ZNF493 RP11-484L7.2 ADAM32 AP002962.1 EFCAB3 KCNV1 CCDC148 GALR1 TBC1D32 SPEF2 PRDM7 TIGD1 TPH2 ANKAR POU5F2 ERVW-1 SUCLG2P4 ZNF626 DELEC1 RP11-536C10.3 ZNF91 IGFL4
PRDM5 ZNF529 GLB1L3 SULT1C5P EFCAB5 ZNF585B ZNF141 ZNF549 IQCF3 DDHD1 RP11-169L17.3 SHC4 ARHGEF9 ZNF568 CFAP69 FER ZFP14 PRR4 ADCY2 RP11-47I22.4 RP11-203I2.2 KRABD5 ZNF780A NPAP1 ATF7IP
LYST RCOR3 ZNF233 RPS4XP5 VPS13B TEX35 PUS7L LCLAT1 PIK3C3 ZNF225 ZNF506 BAZ2B ZNF611 RGMA CYB5R5 RP11-526A4.1 TOGARAM2 PPP5D1P NOPCHAP1 ZNF37A GPR18 SERTAD4BP STAU2 SMAD2 AC008132.13
SSBP2 MAB21L3 ZNF382 CCDC171 AMN1 KIR3DX1 FCRL5 ATAD2B ATP5F1AP10 RP11-1113L8.6 CCDC91 RC3H1 BRWD1 INO80D NEGR1 ZNF234 ZFP82 ARID2 RP11-849H4.2 REDIC1 CHP2 ZNF445 SLFN12L CCSER1 ZNF420
ZNF470 CLLU1 LDHAL6CP CCNYL2 FSIP2 SLC9A4 CCDC90B LNPEP RP11-226E21.4 SMG1P5 CEP68 WTIP KIAA1328 ANKRD36 TMC2 ADAMTSL3 ZNF793 HNRNPRP1 RNF38 ZNF562 PLEKHA5 ZNF670-ZNF695 CREBRF PCDHA4 ZNF621
CSMD3 KIAA2012 LATS1 NSD3 ZNF431 USF3 MGAT4C FPGT-TNNI3K KMT2E CNOT4 CRYBB2P1 NIPBL CCDC18 FOXP1 AK9 MCF2L2 ST8SIA5 AMER2 EFCAB13 SETD2 EPB41L4A SPINK9 SENP7 ZNF292 THUMPD1
CCDC125 MAML3 ABI2 RP11-274B21.1 ZNF606 LRRC37B ZBTB37 LHFPL5 USP8 COL19A1 CFAP92 C12orf60 KRIT1 ATXN3 CSPG4P12 KAT6B GCC2 CARF AL596220.1 ZMYM5 RNASEL UBN2 CCDC83 ZNF891 SLC25A53
FRK RPL3L DNAH14 REXO1L1P PGM5P2 ZCCHC7 STK4 CEP135 RP11-402K9.1 MTRNR2L1 LCOR RBM41 APLF REV3L CTD-2311M21.2 TMEM67 ZNF383 ZNF675 OR11A1 RP1-76C18.1 NCOR1 KLF8 ASH1L RGR ZNF43
BDP1 FBXO15 CLN5 TAC4 SLC4A5 POFUT3 ZNF154 ZNF649 KMT2C APOL4 XKR4 CNOT2 KMT2A EMSY TMEM236 TTC7B SLC35F4 KLHL6 RP11-153M7.3 DNAJB7 AGO3 C12orf76 NOTCH2NLA RP11-455G16.1 MAST4
ZNF264 RP11-453N18.1 RPL7L1P10 C8orf34 ALG11 DDX18P1 ZNF736 SCAF11 RSF1 DTWD1 ZNF260 ASTN2 ZNF280D B4GALNT2 BCAS4 OPRD1 TESPA1 ACOT11 TBCK ZNF345 DNM1P46 DLEU1 ATRX ZNF605 ZNF559

Transcription factor: ZNF585A (zinc finger protein 585A)
